Organism: Mus musculus
Source: Gene Ontology annotations
Aspect: biological process
Evidence codes: IDA direct assay; IGI genetic interaction; ISO sequence orthology; ISS sequence or structural similarity

Genes annotated directly (5):
- Wnk3 (WNK lysine deficient protein kinase 3): involved in, ISS; ISO
- Gsk3b (glycogen synthase kinase 3 beta): acts upstream of or within, IDA PMID:17986005
- Phip (pleckstrin homology domain interacting protein): acts upstream of or within, IDA PMID:17636024
- Wnt5a (WNT family member 5A): acts upstream of or within, IGI with Gsk3b PMID:17986005; IGI with Gsk3a PMID:17986005
- Gsk3a (glycogen synthase kinase 3 alpha): acts upstream of or within, IDA PMID:17986005

Genes annotated directly: involved in, ISO (13):
Cemip, Met, Trpc5, Irgm2, Trpc6, Irgm1, Igtp, Mapk1, Adcy10, Trim6, Ube2k, Egf, Stox1

GO term: positive regulation of peptidyl-threonine phosphorylation
Any process that increases the frequency, rate or extent of peptidyl-threonine phosphorylation. Peptidyl-threonine phosphorylation is the phosphorylation of peptidyl-threonine to form peptidyl-O-phospho-L-threonine.
Identifier: GO:0010800
Parent terms: is a positive regulation of protein phosphorylation; is a regulation of peptidyl-threonine phosphorylation
Regulates: positively regulates peptidyl-threonine phosphorylation
